Structure: common lymphoid progenitor
Species: Danio rerio
Database: Alliance of Genome Resources curated wild-type expression
Description: An oligopotent progenitor cell committed to the lymphoid lineage.
Identifier: ZFA:0009023
Synonyms: CLP
Parent terms: is a anatomical entity; is a hematopoietic cell
Aspect: zebrafish anatomy

Genes expressed here (4):
- ikzf1 (IKAROS family zinc finger 1 (Ikaros)): (Larval:Day 4, RNA in situ) PMID:22733019; (Larval:Day 5, RNA in situ) PMID:24124088; 5 more
- rag1 (recombination activating 1): (Larval:Day 5, RNA in situ) PMID:25281506; (Larval:Day 5, RNA in situ) PMID:16459186; 5 more
- sod2 (superoxide dismutase 2, mitochondrial): (Adult, RT-PCR) PMID:25385799
- spi1b (Spi-1 proto-oncogene b): (Larval:Days 7-13, RNA in situ) PMID:22733019
